# SVP binding targets (part 2 of 2)

Organism: Arabidopsis thaliana
Source: Plant Cistrome DAP-seq (O'Malley et al. 2016)
Assay: DAP-seq on native, methylated leaf genomic DNA
Peaks: 9865
Target rule: peak summit from 1,000 bp upstream to 200 bp downstream of the gene start

Genes with a peak near their start, continued:
CPK29, PLMT, AT4G16650, GA20OX5, PEX1, LOS4, AT1G51820, AIG1, AT3G57010, AT5G18910, DCP1, BRCA1, SCL30, BSK10, AT3G53740, AT3G01810, SAT32, STIPL1, AT3G43170, FATB, BIA1, CLE27, AT1G57610, NPSN13, KCR1,
PGM, AT5G03390, DGL, AT4G17565, AT3G05500, LGT9, AT2G40008, AT2G30780, AT2G30000, AT1G32670, VHA-E3, AT4G10320, AT2G22530, AT2G31590, AT1G18210, SLAH1, LAC12, AT1G05790, CYP71A19, AT2G47485, AT3G25930, AT2G34670, ALA1, DG1, AT1G64880,
AT5G59055, DTA2, AT5G28520, AT1G12380, AT4G13620, NF-YC6, AT5G12440, AT3G28840, HCF164, NHX3, PDLP2, AT1G05540, AT3G13010, CYP78A8, AT1G43765, MIRO3, AT5G53050, AT2G06960, AT5G08510, AT3G42570, UMAMIT6, AT3G48450, AT1G76550, MYB32, FZL,
AT1G32337, AT3G29785, AT5G05790, AT2G19220, AT1G16520, AT3G21900, AT3G22180, CLE42, AT5G05900, AT4G36520, AT1G64710, DWA2, AT3G58300, AT2G32340, MNS1, CRR3, SGF29a, PEPC1, AT1G09520, AT4G01883, AT3G45242, PER4, Cpn60beta2, NHX4, AT3G45490,
AGL30, AT5G36930, AT1G07750, AT1G11170, DAD1, AT1G07160, AT2G27090, AT5G26220, AT1G01270, TAS1C, AT3G50120, AT3G27550, PRA1.B4, RPAC43, AT1G56180, PTAC18, AT1G23130, AtCDC48B, AT1G52615, CXE5, AT2G31902, AGL99, PP2-B10, PAC1, AT1G35290,
AT2G41620, AT2G38550, AT1G13380, PSKR2, LBD33, AT3G04545, AT5G25450, AT3G61571, AT5G53486, HAT3.1, GRF6, AT5G63952, AT3G52830, AT2G29930, HDA08, AT5G59305, PDLP1, AT4G02580, AT1G11230, SVL3, AT5G53045, AT1G27070, AT1G66235, AT5G67550, AT1G34480,
ABCB14, AT5G46030, CS26, AT5G09960, TCX2, RALFL12, NTT1, GLN1;4, EMB3011, AT4G18920, AT5G53900, MLO10, AT2G36330, CYP72A9, EXPA16, AT3G57030, AT1G07170, AT5G54320, AT5G16240, ATFP8, CYP81K1, AT3G14170, AT1G17780, AT3G46280, AIL7,
AT3G48830, AT3G28590, AT5G20120, RBP47C', AT1G78995, AT4G22265, MCM3, AT1G47330, TLP8, AT4G09890, PDE331, UXS3, AT1G17670, HGL1, RPS14, AT1G80220, AT5G10190, AT5G66960, AT3G47590, RAC2, ANL2, GDI, PFK3, MTPA1, DDI1,
PHYA, AT5G47310, RAV2, MLP423, AT1G15415, AT2G31790, AT5G05990, AT1G74140, USP, RLP27, SGF29b, ELF3, AT3G01270, AT5G46530, KCS18, AT5G40570, ALE2, AT1G50659, AT3G10910, AT4G33130, RAD54, HWS, AT5G55790, AT4G14305, Hsp81.4,
AT2G05915, AT2G32310, AT1G19320, AT4G02750, AAPT1, PLA-I{beta]2, AT4G14272, AT5G63120, AT3G28480, AT1G62250, AT5G45360, AT4G31830, TOC132, AT5G63130, JAL31, EMB2279, AT3G23880, AT2G18370, ROP9, AT1G57613, MEE27, AT3G11850, TTN1, AT2G41060, AT5G25440,
SPA1, AT5G55150, AT4G30872, QRT3, AT1G08160, FKF1, LARP6c, CLE7, SPL7, CYP71A15, AT4G33840, LACS7, MIPS3, AT5G14430, AT1G79640, AT4G27890, FRS1, AT3G45530, TGA4, APRL5, AGL21, AT5G23340, AT3G13223, AT5G01950, SPP,
AT1G70100, THO5, AT4G12545, DIR6, AT4G31180, AT1G20270, MYBR1, ckl10, AT5G08520, PRA7, AT4G32780, MBD5, AT5G02710, RSH2, AT3G59610, RAD4, FRS2, AT1G11700, PIMT1, CIPK26, ABCD2, AT5G35995, AT5G60290, AT1G54840, AT2G46460,
AT3G57157, AT5G61750, MIR156f, PME61, URH2, SGS3, AT1G13410, AT4G08640, ANTR2, AT1G26720, SAUR21, AT5G23610, AT5G43660, XXT4, GDPD2, AT1G11940, AT5G22920, AT1G68552, AT5G15880, AT1G21280, AT5G26630, AT1G62730, CYP81F2, HMG1, GNL2,
AT3G28220, AT5G43410, RTFL7, PP2C5, AT2G36770, AT1G29785, AT3G22970, AT1G06700, AT4G29030, PPC2, AT1G03920, AT5G08780, AT5G38005, AT2G32030, AT3G15860, GGT1, RAB11c, AT1G09794, AT2G26210, AT5G11140, AT3G48275, AGL6, SBT3.12, AT5G55290, AT5G58920,
AT1G49170, AT3G49790, RGL3, NIC1, AT1G10020, SPL5, RVE1, AT5G52090, AT3G01850, UBC30, AT3G57460, PARP2, AT2G35637, AAO2, LSH3, AT5G57250, AT5G57570, IPT2, AT5G52150, HB-1, AT3G25850, REM22, PHO1;H1, AT1G11070, AT5G35090,
WIN2, AT1G67325, IND, AT1G21835, AT4G32790, AT3G58950, sks14, HSFA7A, AT1G20240, AT2G04039, AT3G50690, AT2G46995, AT3G60670, MIR156d, AT3G22770, VPS35C, AT2G37440, AT5G07675, AT2G33520, AT2G23985, AT1G69460, PI, AT1G53950, AT2G45126, CDC20.2,
MYB115, PUB24, CRP4, PBS3, AT1G50820, ARR3, PDS3, FIP1, AT1G53070, AT1G55475, TRE1, J11, SR30, AT4G04630, AT3G56200, ALAAT2, AT1G53790, AT4G22400, AT5G08500, TMT1, SUC2, AT1G07470, AT3G50620, AT4G08230, AT1G15400,
AT1G15610, PUM4, TPPE, AT4G35910, AT1G77270, AT2G15830, AT1G78880, AT3G17640, AT2G15590, AT5G11430, AT5G46680, LCR73, AT1G01540, AT5G35753, AT3G12965, AT5G60530, PLDBETA1, RD22, AT5G16350, CSLB03, AT5G38565, SE, AT1G53325, AT3G04960, AT1G79510,
CYP94B1, NRT1:2, AT1G64600, sks7, PYL12, AT1G02420, AT5G03435, AT5G19510, AT4G14720, AT3G05540, MIR843, PDV2, AT5G03830, AT1G60380, CYP71B6, AT1G67855, AT4G19180, AT2G32240, OFP14, AT4G38950, AT3G10195, AT3G01630, CESA4, NHD2, SOT7,
AT1G72416, AT3G59150, SDH2-1, AT1G35430, AT2G07280, AT3G04050, AT5G66720, AT3G59320, AT1G80440, MUM4, AT4G00280, QSOX2, CYP71B2, AT5G49334, AT2G07290, AT1G57765, PAM68, AT4G02180, GH9B6, AT3G10320, LAP3, EMB2768, SK13, AT4G13720, ADC1,
AT1G64910, PYE, EXL4, CID3, AT4G38060, AT4G35220, AT2G30180, AT1G29800, AT1G51810, AT1G14010, AT3G24020, AOC1, AT1G77220, SOS1, AT3G62460, ATG8B, CLE8, AT2G41905, GPP1, AT1G23149, AT5G35540, AT5G17440, AT1G07300, MYB79, BSH,
AT5G05750, FRS4, HCF106, AT4G30050, SRF4, AT3G28925, UPF3, AT1G20870, AT3G56250, AT3G62270, ASE2, IRX9-L, SAG101, AT3G51057, COR314-TM2, AT5G07430, AT2G16510, emb2735, SAG24, AT3G61763, CAM9, AT1G14755, AT5G53020, AT1G28090, AT3G49420,
AT4G19130, AT3G28850, AT5G25475, CH1, AT3G49100, HMG, LPP4, ETT, AT3G44150, MBD13, AT1G24220, AT5G47250, CLE4, PBF1, AT3G16660, AT5G16235, AT3G27390, AT3G24420, AT3G57360, AT3G53380, AT4G22820, IBR3, AT2G17140, AT2G36320, RAD51C,
AT5G57200, AT4G13575, LAC10, AT1G21070, AT3G46901, AT1G28590, SHB1, AT2G25185, BZIP9, SLP2, AGL15, AT1G74860, HSFA6A, AT1G61330, AT5G19060, YUC2, AT3G05640, AT4G18280, AT2G43730, AT5G42320, AT3G12760, CYP81D5, SAHH2, AT4G11450, AT1G28180,
CAF1a, AT4G18282, AT1G78310, AT1G36970, GID1C, EMB2753, PYL1, AT4G28170, CARB, OHP2, AT1G11362, AT5G01960, PSD1, PnsB2, AT5G41130, AT3G56220, AT3G30345, GSK1, ECT1, AT3G08870, AT1G49420, RGF9, ENODL15, AT1G15490, MAML-4,
MGP1, AT2G13550, PSBP-2, ZFP3, AT3G57720, FD1, AT5G19250, AT1G05720, CYP703A2, AT4G34272, AT5G26912, DET1, AT1G53330, AT1G09060, AT2G35250, DRH1, AT5G51250, ARK3, AT2G01580, AT5G62610, CPT, LAC14, AT4G01575, AT2G45750, SNRK2.7,
AT5G53048, TFIIB, QS, AT4G17100, GGPS6, AT2G31560, PRHA, AT2G23149, FP3, AT3G62070, AT1G21050, AT1G75260, CYP96A14P, AT3G57280, AT1G50770, NAP57, AT5G65910, AT2G03630, AT4G18690, TIM17-1, AT1G50790, AT5G17980, EDA2, AT2G38680, IQD27,
AT3G23633, AT3G25940, SESA1, AT1G30473, AT3G43660, CYP79A2, AT5G44940, AT4G15953, AT3G45673, NAC038, AT3G10300, AT5G57700, AT2G16960, AT4G27840, AT3G46875, NOF1, AT1G28600, AT1G22180, AGL33, AT1G33270, NAC027, TPS14, AT1G06690, PES1, ECT2,
AT3G27555, AT5G18740, AT3G51265, AT3G07820, BUB3.1, CRK23, AT3G45285, AT1G14020, AT1G52857, AT3G45955, CRL1, AT1G69485, VTE5, SCE1, AT2G34050, AT5G18470, CR88, AT5G10310, MSP2, AT4G14740, ILL3, AT5G18320, scpl39, AT1G51090, AT3G16175,
AT3G11000, AT5G05910, AT3G44810, CRF4, D6PKL1, CAT1, CALS1, GT13, AT3G46668, PYD1, AT3G32940, ATOZI1, GSL11, AT5G18245, AT1G63740, LOG2, AT5G37250, FAD5, AT3G08880, AT5G22530, AT5G58390, AT3G58280, EXPA8, SUFE2, AT2G24834,
NDB1, AT1G50470, AT3G33393, AT1G53360, AT3G20260, AT1G11540, AT4G37710, AT1G51970, AT3G13800, PS1, EMB93, AIG2L, AT1G31670, AT3G13180, AT1G69800, AT3G21000, VCL1, MRL7, AT5G25950, AT4G36820, AT1G20800, MYB23, JP630, AT5G47170, F8H,
AT3G57340, AT3G05320, PUB4, PIP, AT1G14560, PIR121, LEA, CKL2, AT1G56190, AT1G79520, AT1G79980, FHY3, PHT1;1, GLR3.4, CSTF64, AT5G03285, AT5G08440, AT4G27885, AT1G75388, NRPD1A, AT3G51270, AT3G60580, CRK5, NPH4, AT4G17080,
AT4G33920, AT1G09812, AT1G64760, AT1G20380, CASP3, AT5G18730, PDK, AT3G07273, AT-HSFA5, AT1G14970, AT1G76620, BSK8, AT3G49400, AT3G62080, AT5G25265, AT1G47480, AT1G68600, AT1G71490, AT1G21000, TADA, AT3G51290, ABP1, AT3G55580, AT3G11250, OFP16,
AT4G08530, AT1G62760, AT3G05545, AT3G60750, AT3G19085, AT1G31040, AT4G31030, EXO70C1, AT3G58380, WOX13, AT4G31040, PAP5, iPGAM2, UGP3, A/N-InvD, AT2G04280, COPT1, PFA-DSP3, OASB, AT3G05725, AT1G45240, AT5G55670, MAPKKK5, AT1G22540, AT1G33470,
AT1G71070, STR16, AGL18, AT2G32020, HAB1, IPK2a, EMS1, AT1G03910, AT5G44260, AT1G16080, CAX9, AT4G25845, AT1G61790, EXT13, AT5G50890, AT5G14440, RBP47C, AT1G69825, AT4G14622, AT1G05950, UGT73B3, AT5G06060, ELI3-1, AT5G17847, PMT1,
AGL19, AT3G13650, AT3G25727, NF-YB5, SUVH6, AT3G28680, VDAC1, AT5G02450, UGT76E1, AT4G04190, WRKY3, ROH1, AT5G02700, AT4G01130, AT1G08940, AT3G61690, LIL3:2, AT1G62160, PME38, AT-HSFB2B, ILR1, AT2G24140, AT5G08220, AT2G24360, AT4G36140,
WAK5, AT5G24610, AT5G23480, AT3G14890, AT5G04390, AT3G47800, AT4G33070, TRN1, NS2, AT3G50200, AT3G07565, AT5G66940, AT1G72220, AT2G17930, AT2G45315, AT1G55260, AT1G42480, LURE1.3, AT1G24030, ADF2, AT4G38710, AT2G36520, HB4, AT3G44510, AT4G27870,
AT1G34200, AT3G07920, KCS6, AT3G57790, AT5G45500, AT5G17233, AT3G51325, AT3G62370, GCP2, AFH1, MLO2, SNX2b, CPK15, AT3G14220, ASPGB1, PUM6, AT3G58165, AT3G07930, AT4G21216, IDD5, IAR1, SCRL18, SAUL1, AT3G06460, AT5G13225,
AT1G50140, BSK1, AT4G00530, AT1G14910, AT1G70780, HBP1, RGLG2, AT5G14495, CSLD5, AT1G78550, AT5G39490, AT3G47920, AT3G20620, AT1G29790, AT4G39380, AT1G22882, AT3G32930, BPM5, EBF1, RPS15, AT2G22960, AT1G44770, AT1G47540, AT1G60630, AT2G18193,
AT3G07185, AT1G55050, AT4G16530, AT2G35130, NAC032, EX2, ABCA11, AT5G39970, AT4G19006, AT5G39540, DTX35, AT1G78040, SWEET4, AT5G26640, AT3G19515, DL1B, NEK4, AT1G14950, AT5G52430, AT5G23920, COBL5, AT4G28162, AT2G46940, AT4G09930, AT2G24420,
STP14, PARP1, AT1G52430, AT3G13190, AT3G06000, AT3G01860, AT3G45443, EBS3, AT4G00840, AT3G29340, APO3, GATA12, AT1G22660, PIF3, AT1G09550, AT5G54920, PUB45, AT3G13150, AT2G46360, AT3G12170, AT1G68580, 2A6, AT1G17744, SDT, BEE2,
SVB, AT3G43990, AT1G50930, AT3G18560, AT1G52600, OLEO3, MORF4, SMP1, ESP3, AT1G14730, SUS3, AT3G13275, AT2G25010, SNRK2.3, AT2G04570, AT3G50210, AT1G52050, AT1G08340, UMAMIT2, AT5G22210, AT3G52072, AT5G55770, AT5G63710, OFP3, AT5G49710,
AT3G50845, AT2G03913, RKD5, AT5G01250, AT5G18037, AT5G04250, NAC046, AT2G11270, AT5G55520, AT2G35380, AT5G63490, AT4G34320, NTL, MIR868, AT5G37320, ERD4, AT2G26940, AT5G61940, AT3G22961, DSPTP1, AT4G00700, UBP18, AT1G13360, AT1G09150, FRS9,
AT3G19520, bZIP5, ATDUF1, MYB53, AT3G10015, mtLPD1, AT3G05610, FOLK, AGL97, AT2G31050, GLYI7, AT2G14290, AT5G41774, AT3G21670, AT5G26250, AGL20, AT4G12760, PUM3, AT3G58060, AT5G64670, AT1G48325, AT2G36440, AT1G55675, MIR168b, PUX5,
AT2G34020, SVP, AT1G18720, AGF2, AT2G41190, AT4G23205, AT1G01180, PR5, DIN2, AT1G77525, MIR169j, AT3G21338, BBX17, SUVR4, AT1G22750, ARI9, MYB5, AT3G11870, ABCB15, AT5G54100, FP6, AT4G00880, AT4G11745, AT4G05370, AT2G40560,
SWI3B, VHA-A1, ATE1, AT4G13710, AT5G40670, AT5G15050, AT1G07040, SUVR1, AT1G52660, AT1G54420, AT5G56369, AT5G62710, AT3G49490, AT1G75510, AT5G11910, AT1G65250, CSLA07, AT2G20080, AT5G50840, AT5G59790, Nek7, AT5G23535, AT1G48220, YLS5, AT3G09620,
LCR47, AT3G21660, AT1G07210, AT4G38070, CNGC15, AT3G50337, AT4G32060, AT4G14368, AT2G11773, D27, AT3G23090, AT2G30960, COAD, AT1G10865, AT5G14510, AT2G38150, AT1G58420, MRE11, AT1G02320, LOX5, AT1G33900, IAA19, BRX-LIKE3, AT1G14210, AT2G28370,
AK-LYS1, AT1G78860, GL3, AT4G35519, AT5G19860, CCR1, AT1G11380, CYP86A1, ERMO2, AT5G42360, LCR41, AT1G20280, AT4G01460, HAC1, CLE40, SHOT1, AT2G04190, AT4G38250, PnsB4, FH6, NPR3, RPS6, AT2G24030, AT1G29140, AT1G51670,
ATCAD4, CYP97B3, AT3G17490, CRF6, AT2G45460, PHB2, AT2G36325, AT4G10490, AT2G36030, AT3G50280, AT5G66440, AT5G11230, AT2G32788, AT2G33051, AT5G47980, AT3G22750, AT2G04740, AT5G20100, AT2G04675, MYB76, GDAP1, SNZ, AT1G72460, SSL2, MKS1,
AT4G10660, AT1G69252, AT1G57660, AT5G36000, AT5G22620, AT1G31760, PRA1.C, TUBG1, PKT3, AT3G27809, AT1G06900, LIP1, GDH2, AT3G04860, AT2G11010, AT5G39230, C2, AT1G51790, AT1G28281, AT4G36560, AT3G21690, PAPP2C, IDD12, AT1G03746, AT1G64572,
AT1G17090, AT5G09540, PEX13, AT3G22040, NAC074, RTL1, AT1G55360, CSDP1, AT4G03010, AT1G26200, EMB3012, AT1G43690, VGT1, AT3G62570, AXL, PTB2, AT4G08520, ATXR6, WOL, DSS1(V), GH9C3, AT3G15010, AT3G07030, NF-YA4, AT3G33494,
AT1G66510, AT5G15950, emb1379, AT3G18450, ATB' BETA, AT2G44730, PRPL35, LCR37, AT3G20170, FRA8, emb2742, SRPK4, RAD51B, TPS11, VTC5, AT1G69070, LCR48, CLPB3, AT4G19190, RR20, AT1G31510, AT5G58900, AT3G14280, AT1G68570, COBL6,
ORA47, AT1G01725, ETFBETA, AT4G23050, AT2G28130, AT1G16360, AHP4, NAC067, AT2G19270, AT1G52618, AT5G18150, AT3G61660, AT2G36500, AT3G60150, SWEET8, RABA5a, CYP704B1, DPE2, AT2G46520, AT5G25580, AT5G04210, AT4G00290, CRR7, AT3G24700, AT3G08920,
AT5G64030, RH39, AT5G14450, ARP2, RBCS1A, RPN1B, AT2G21120, AT1G14600, AT1G10280, BRI1, AT5G15980, AT1G43580, AT3G62920, ARP4A, AT5G06730, AT5G40660, AT1G23070, MIR390a, MTM2, HERK1, GLX2-1, AT2G34340, TPX1, AT1G15410, AT2G29370,
PMAT2, AT3G61980, BGLU6, AT2G39130, UMAMIT25, AT1G61610, AT2G39260, AT3G45180, AT5G22930, AT3G02120, HSFC1, AT3G23955, AT1G16515, AT2G19180, AT5G26700, NRAMP6, CRK10, AT1G69900, PAP28, AT5G50090, AT5G46710, AT5G23380, AT4G33625, AT5G28821, TCP4,
AT2G46455, AT4G24015, TTN5, AT5G04500, AT1G72550, CSLD6, AT3G24640, AT1G28700, AT5G33330, p24beta2, AT5G18040, AT1G70150, AT3G02820, AT3G14860, AT1G33890, ENODL14, XYP2, CIL, DLAH, AT1G52620, UGE1, AT1G66190, SAH7, RPT1A, TIP4;1,
RCF3, AT2G32750, TPS7, AT5G38940, AT5G62970, DBE1, AT5G43185, AT1G27890, AT1G22065, AGD8, MKK4, AT2G42730, AT5G46600, GIS2, AT5G59845, ERD5, AT2G42950, PFA-DSP4, AT3G33293, AHP5, SDG11, AT5G28052, ASB1, UBC33, AT4G14620,
CYP94B3, AT2G28200, MAP65-2, AT5G41250, AUG6, AT5G03980, AT3G20700, AT3G58230, AT1G76250, AT2G18780, AT3G51210, AT1G12000, AT5G14080, AT3G27420, AT1G61660, AT5G07710, SPT, AT5G18940, AT1G63570, NAR1, TET9, AT1G50780, ATBRXL2, EX1, AT1G08592,
AT4G19590, AT4G08630, LCR2, AT5G34828, AT2G46494, MTR4, MEE59, EIF2 ALPHA, ACAT2, AT1G30730, AT4G28480, UPL2, AT5G62510, AT1G66020, AT4G29450, AT1G55550, RPL16A, HSP70, CCB3, AT3G23650, MYB110, AT3G27340, AT2G19710, AT1G59710, AT5G53930,
NRPB11, AT5G48730, TRX5, BGAL14, CYP71B7, AT3G01310, AT5G37460, AT1G76590, AT4G30990, AT1G15240, AT4G29905, AT1G76780, AT1G32460, FDM2, AT1G01440, AT1G62085, AT1G71691, AT5G62550, AT5G18230, AT3G21330, AT1G14450, AT4G25920, AT3G32150, EMB2785, AT5G10946,
HDG9, cycp3;1, ERD2, AT3G58730, GRF3, AT3G18020, PEN1, MTACP-1, PSAK, AT4G22212, AT2G47640, VPS28-1, GAUT1, AT4G30830, AT5G35580, AT1G72410, AT4G05350, TRFL2, MSBP1, AT5G50780, AT4G30770, MIR169l, EDA25, AT1G66310, OASC,
AT3G60972, AT3G02790, AT2G28315, CUC3, AT2G03000, AT2G01510, BNQ3, NSP3, UTR2, MYB54, AT5G63350, AT2G03040, AT5G01590, AT1G36095, AT1G26921, RNR2A, LAC3, EIN4, AT5G55856, AT2G25310, AT5G66550, AT3G50710, ASA1, HHP1, AT4G33830,
CXE12, AT5G47660, MEF3, AT5G48110, AT2G25800, FER, AT3G45810, AT2G35420, AUG1, chx28, MPK14, AT4G10650, AT4G27875, AT4G19140, HAC5, CLS, AT5G08505, AT2G19360, AT3G10770, AT4G30020, SYP131, NAC088, AT5G07330, UFD1, MLP-300B,
LCR62, RBL4, TLP1, AT5G41380, AT4G00920, AT1G06470, DIR1, AT5G53610, sks16, BZR1, AT5G55800, TAS1A, AT5G26690, AT5G39880, AT5G50830, AT2G41451, AGD5, AT2G18270, AT2G32295, TLP3, PAP3, AT3G58690, AT1G22200, AT5G33280, MSL6,
CRK34, TUA4, PFA-DSP5, AT3G42860, AT3G15604, AT5G26080, AT4G22990, AT4G28564, PDCB4, AT4G21213, PUB14, AT2G40570, AT3G45200, CW9, AT5G26050, AT3G25910, AT4G15460, AT2G03490, AT1G73970, AVP1, CRK27, AT1G47530, AT3G20015, ACD32.1, NAC073,
TUB7, AT3G10040, AT3G45410, CAM3, AT5G12460, AT2G07362, AT1G61430, AT3G20430, AT5G09940, AT1G47660, ERF15, AT2G45500, CAT3, HESO1, AT5G26110, RHA1, AT5G39870, AT5G60285, AT1G50750, OTP84, PLDEPSILON, PDLP8, AT1G10660, AT4G29930, ABCG29,
ARL1, AT3G14330, RECQSIM, AL2, HAM1, CYP88A3, AT2G28270, AT5G01750, AT2G39855, AT5G05010, AT3G22350, AT1G32600, CYP702A1, LBD35, AT5G16870, AT5G12930, AT2G35070, GLB3, ARP7, CWINV5, AT3G44261, AT4G23440, AT1G06790, AT5G18750, ABCG32,
AT2G23680, UBP20, AT4G10060, AGL16, AT1G21350, AT2G02060, AT3G50123, VCS, TOP3A, VDD, AT5G42770, TBP1, AT5G17500, AT2G33630, AT1G61100, ACT8, GONST1, AT5G15300, AT1G09510, TTN7, ESP, NAI1, AT5G40690, AT3G18150, GLX2-4,
cwINV6, ECP63, MTO3, SIP1, AT3G27416, AT1G62320, AT5G25100, PIFI, ALDH10A8, TRFL7, AT5G12300, GSTU26, GLR2.5, AT2G20950, AT3G52900, NQR, SUC7, AT3G53890, VGDH1, PARC6, AT1G12672, AT5G49990, AT3G47130, PLR1, AT1G26797,
AT1G53035, AT5G52660, CF9, AT2G44120, AT5G40490, AT3G23310, AT2G28605, EXPB4, AT1G49230, AT1G33770, LBD23, ckl4, CRK6, AT1G56385, AT3G14520, AT5G44010, KCS4, EML2, RPN5B, AT1G63830, PMZ, AT2G23142, SPPL2, AT1G20875, AT1G44160,
AT4G30260, SHH1, AT1G05805, CRR6, AT5G15870, AT1G53935, NRPD2A, AT2G37020, AT1G60590, AT5G13590, AT1G27040, AT1G53800, AT4G17360, AT3G62950, AT1G78890, WLIM1, AT2G13665, AT2G33509, AT5G42310, CLF, GATL4, AT4G22165

Family: MADS
Product: K-box region and MADS-box transcription factor family protein
GEO sample: GSM1925406
